# cellular response to fluid shear stress

Organism: Danio rerio
Source: Gene Ontology annotations
Aspect: biological process
Evidence codes: IGI genetic interaction

Any process that results in a change in state or activity of a cell (in terms of movement, secretion, enzyme production, gene expression, etc.) as a result of a fluid shear stress stimulus. Fluid shear stress is the force acting on an object in a system where the fluid is moving across a solid surface.

Genes annotated directly (1):
- ubiad1 (UbiA prenyltransferase domain containing 1): acts upstream of or within, IGI with ZFIN:ZDB-GENO-130327-5, ZFIN:ZDB-MRPHLNO-060317-4 PMID:23374346; IGI with ZFIN:ZDB-GENO-130327-5, ZFIN:ZDB-MRPHLNO-100610-8 PMID:23374346

Further genes annotated to more specific terms (2):
pkd2 trpv4

Identifier: GO:0071498
Parent terms: is a cellular response to stress; is a response to fluid shear stress
Child terms with annotated genes: cellular response to oscillatory fluid shear stress (2)
